Organism: Bos taurus
Source: Gene Ontology annotations
Aspect: molecular function
Evidence codes: IBA biological aspect of ancestor; IEA electronic annotation; ISS sequence or structural similarity

Genes annotated directly (3):
- BET1L (Bet1 golgi vesicular membrane trafficking protein like): enables, IBA; IEA
- VAMP8 (vesicle associated membrane protein 8): enables, ISS (part of cytotoxic T cell degranulation); IBA; IEA
- STX17 (syntaxin 17): enables, IEA; ISS; IBA

Genes annotated directly: enables, IEA (11):
STX2 BNIP1 STX11 VAMP4 STX18 STX6 VTI1A SEC22B STX12 STX3 STX16

Genes annotated directly: enables, IBA (11):
SNAP47 SNAP25 SNAP29 USE1 GOSR1 VAMP7 YKT6 VAMP1 VAMP2 VAMP3 STX8

Genes annotated directly: enables, IEA; IBA (8):
GOSR2, STX19, STX1A, STX1B, STX4, STX5, STX7, VTI1B

GO term: SNAP receptor activity
Acting as a marker to identify a membrane and interacting selectively with one or more SNAREs on another membrane to mediate membrane fusion.
Identifier: GO:0005484
Synonyms: SNARE
Parent terms: is a protein-macromolecule adaptor activity; part of fusogenic activity
